LBX2 (ladybird homeobox 2)
Homo sapiens, DoRothEA, low-confidence levels D and E

Confidence scale: A (highest, curated) to E (lowest, predicted from motifs or co-expression)

Confidence E, positive mode of regulation (403):
BLTP1, ELL2, KCNA1, DDX11, SSX3, ZFHX3, MRPL51, SHROOM2, MRRF, UPF1, CMA1, STK10, TESK2, LIX1, RGS3, TBC1D4, FRMD4A, CNGB3, KRT25, PSMB1, SAMSN1, MID2, WDR35, H3C8, SLU7,
GABRR2, NAPG, UNC13B, VPS8, OR9Q2, CCND1, MBD4, SC5D, TAL1, ZFP64, ZMPSTE24, TAAR2, MED12L, OR2H1, LRCH4, CDK14, OR7A17, MYOM3, KMT5C, GJD4, PSME3, UHMK1, DPP6, NOAZFP, VPS39,
ZSCAN26, HCRT, FRG2B, LDAH, RMDN2, SCN8A, UBR3, PIWIL2, HEG1, MAP3K8, RAB3GAP1, CYP4F2, ELMOD1, FAM174C, STIL, PCBP2, RPS27A, ZNF382, GPBP1, SLC17A1, PCDHA5, SLC7A8, COLQ, SELENOO, OR2J3,
ATP6V0A4, VWC2, PKM, DAND5, ADGRG7, SLC7A13, MED8, CYB5B, NFATC4, NUDT7, GSTK1, PSORS1C2, ILF3, NFXL1, FBXO9, CHRD, MYBPC1, CSN1S1, SND1, RHO, PRP4K, CRISP2, MUC15, TEX12, KL,
SZT2, SRI, VWA3A, SYNE1, TBP, RNF133, STAT1, SLC8B1, ELP1, SEMA6A, SLC46A3, OSTF1, PLEKHA5, FBXO24, ACAD10, YIF1B, MLLT6, PDPK1, REG1B, KCNT2, TLCD4, AIM2, MSANTD4, DBH, STK35,
SYT14, MAGEE1, NAGPA, PTPN12, MEOX1, AMBRA1, AKR1B1, PHIP, RCOR1, AGAP4, PRR13, ZNF644, FAM177B, CNGA3, ALLC, ACSF3, ERVW-1, FRMPD3, PITX1, FRG2, RICTOR, HSPA9, SEC14L1, MFSD11, BCAP29,
CEP350, COL28A1, TBC1D10A, APIP, CDSN, VCAM1, ABCA7, SMTNL2, VPS54, TAS2R8, PDE4C, TYR, TAF9, KCNJ13, GABRA4, LRRC4B, GABRG1, VMA22, FOXP2, GRK6, ATP9B, VGLL4, CHD1, ELMO1, PNPO,
LRCH3, CALM1, OTOR, SLN, CATIP, TXNRD1, SLC34A1, SALL4, RGMB, MEST, HOXD4, GAS7, TMEM126A, TMEM69, HLA-DQA2, C1orf122, KCTD6, ASCC1, TTLL12, RXYLT1, LTBP1, NR1I3, PIN4, FXYD6-FXYD2, SAMD9,
PODNL1, TMEM256, CA14, GPR180, ZNF705A, ASB12, PBX3, BET1, ARHGEF18, STK32C, DEXI, SSX4B, DPP10, NTPCR, FOXRED2, ALDH1A2, MSH6, PIAS4, PRSS56, VSIG8, CTRL, CALCRL, TMEM45B, LCA5L, AHCYL2,
ARL16, CHRM5, BCAS3, CRACDL, FXYD6, GNG8, SOX6, NKAIN4, LARP1, MFAP3L, DCP1A, LMO2, GDA, RANBP9, DNTTIP2, SEL1L, SCLT1, KRT2, CPEB4, DMRTA2, KRT80, TNRC6C, LANCL2, CCT8, MIGA2,
PKHD1, VEPH1, RWDD2A, NCAPD2, SLCO1B1, HGS, MAGT1, H3C13, MAP1S, ARL4A, STON2, VDAC2, CFAP65, SLC38A1, MAPK8, BRINP2, CCDC80, CALCOCO1, C11orf58, HEPACAM, OSCP1, CYP3A43, ACAD8, HTRA4, STAMBP,
RNASE9, SLC35F4, LXN, OR13C4, SCN4B, TTLL2, WIPF2, ARFGEF3, GRAMD2B, DSG1, CEMP1, ZG16, THYN1, ZNF556, DPP8, PCNX4, PSAT1, ZNF559, ANKRD33, GM2A, ZNF705EP, SMR3B, CYB5A, PTDSS1, NDNF,
REX1BD, THSD7A, DAAM2, TRAF2, SAMHD1, RBFOX3, ARID4B, CCDC180, SCO1, ALDH1A3, KIF5B, SCIMP, TMPRSS15, PEPD, MTHFD2L, PRDM10, PIK3C2A, SOX3, KATNAL2, NRK, C1QL1, OR13A1, APBA2, PRPS1L1, TIGD2,
SLC24A5, IARS2, PRSS3, DEPDC1B, L3MBTL4, SATB2, PC, CDHR1, GRAP2, UTY, PCID2, SPTLC2, MYH3, OR1G1, FCRL1, SLC25A44, SYT1, FBXL7, OR2J2, RGS8, LIMK2, MAPK10, SRGAP2, HEPH, LONRF1,
SLC25A19, MMS19, LINC02914, GPRC5C, C9orf50, MPPED2, H2BC5, SEC24D, ZMYND11, SEC23IP, MSI2, CCPG1, BRD3, MYO3B, SMR3A, C18orf32, LMBRD2, USP9Y, MED23, CLSTN3, ENAM, TCF4, OR13C3, TAS2R38, GAB1,
NAV1, MIDEAS, ZWINT, GON4L, SLC18A1, ZNF177, NID2, ZNF853, DELE1, MEPE, LRRC23, TEX101, RSAD2, BLOC1S5, HABP4, ZNF713, CLDN2, SSX2, ZRANB1, GIP, TPD52, HMMR, USP1, EPDR1, TRAF3IP2,
IFT172, ZNF705G, NMRK1
